GO term: oxaloacetate decarboxylase activity
Species: Saccharomyces cerevisiae S288C
Database: Gene Ontology annotations
Description: Catalysis of the reaction: H+ + oxaloacetate = CO2 + pyruvate.
Identifier: GO:0008948
Synonyms: oxalacetic acid decarboxylase activity; oxaloacetate carboxy-lyase (pyruvate-forming)
Parent terms: is a carboxy-lyase activity
Aspect: molecular function
Evidence codes: IBA biological aspect of ancestor; IDA direct assay; IEA electronic annotation; ISS sequence or structural similarity; RCA reviewed computational analysis

Genes annotated directly (2):
- MAE1 (malate dehydrogenase (oxaloacetate-decarboxylating)): enables, ISS; IEA; RCA (part of gluconeogenesis; occurs in mitochondrion; has input (S)-malate(2-); has input NAD(1-); has output pyruvate)
- YER010C (bifunctional 4-hydroxy-4-methyl-2-oxoglutarate aldolase/oxaloacetate decarboxylase): enables, IDA PMID:24359411; IEA; IBA
